# LINRIS (long independently transcribed non-coding RNA 920)

Organism: Homo sapiens
Source: LncTarD

Negatively regulated targets (1):
- IGF2BP2 (insulin like growth factor 2 mRNA binding protein 2): Colorectal cancer, protein stability, cancer progression(+); PMID 31791342
